Lymphoma_Sandeep04_24genes
Homo sapiens, GeneSigDB

Figure 3b. Average expression of each gene in the CD19+ and CD19? subpopulations isolated from the tumor-biopsy specimens for immune response 2

Tissue: Lymphoma
Study organism: Human
Platform: affy_U133A
Source paper: PMID 15548776, Figure3b1

Genes (22):
- SCARB2 (scavenger receptor class B member 2)
- C1QB (complement C1q B chain)
- DHRS3 (dehydrogenase/reductase 3)
- C1QA (complement C1q A chain)
- LGMN (legumain)
- MITF (melanocyte inducing transcription factor)
- BLVRA (biliverdin reductase A)
- NDN (necdin, MAGE family member)
- ME1 (malic enzyme 1)
- TLR5 (toll like receptor 5)
- PXDC1 (PX domain containing 1)
- FCGR1A (Fc gamma receptor Ia)
- DUSP3 (dual specificity phosphatase 3)
- SEPTIN10 (septin 10)
- C3AR1 (complement C3a receptor 1)
- GPRC5B (G protein-coupled receptor class C group 5 member B)
- IRAG1 (inositol 1,4,5-triphosphate receptor associated 1)
- HOXD8 (homeobox D8)
- OASL (2'-5'-oligoadenylate synthetase like)
- C4A (complement C4A (Chido/Rodgers blood group))
- F8 (coagulation factor VIII)
- PELO (pelota mRNA surveillance and ribosome rescue factor)
